TYRO3
Homo sapiens, Harmonizome dataset Kinase Library Tyrosine Kinome Atlas

TYRO3 protein tyrosine kinase. The gene is part of a 3-member transmembrane receptor kinase receptor family with a processed pseudogene distal on chromosome 15. The encoded protein is activated by the products of the growth arrest-specific gene 6 and protein S genes and is involved in controlling cell survival and proliferation, spermatogenesis, immunoregulation and phagocytosis. The encoded protein has also been identified as a cell entry factor for Ebola and Marburg viruses. [provided by RefSeq, May 2010] (NCBI Entrez Gene Database, 7301)

Set type: kinase
Association: substrate-kinase associations from high-thorughput and low-thoroughput phosphoproteomics data
Measurement: protein expression by mass spectrometry

Genes (100):
UNG, KMT5A, UBE2E3, UBE2E1, UBE2E2, RFTN1, UBASH3A, TCHP, RPL36AL, KAZN, FKBP6, ARHGEF15, KAT2B, ZCCHC3, RPS29, LILRB1, PCYOX1, SRCIN1, RIPOR3, SH2D3C, KAT2A, STARD13, FCHO1, MKNK1, PLPPR4,
SIPA1L1, EGR1, CDK14, CDK15, CLMP, ARRDC3, TGFB1I1, FBXO11, CSNK2A2, CEP89, PADI2, LSM14B, MX2, SLC7A6, RRN3, PAFAH1B1, GIMAP4, CNOT9, SPECC1, SLC39A3, RALGPS2, FKBP5, SCAF8, RPS16, FCRL6,
LOC102725035, COG3, HINT1, FHIT, PSMA8, TBL3, LILRB2, NOLC1, TRIM25, SMG8, ORAI1, RGS10, GTF2E1, PRMT1, MND1, CMKLR1, ANXA6, ARHGAP30, TCF25, RPS10-NUDT3, RPS10, GMPPA, FCMR, GTF2F2, PUDP,
RPL8, PBX2, ANKZF1, KCNN1, DNAJC2, RABGAP1L, WWP2, KIF20A, MAT2A, PEBP1, PPBP, PPP1R18, VPS28, STAM2, MYO1G, PRPS2, ASPM, NDUFB5, SBF1, FPR2, FAF2, DAPP1, BDKRB2, PPP1R14B, RPS21
